mammary gland involution
Bos taurus, Gene Ontology annotations

The tissue remodeling that removes differentiated mammary epithelia during weaning.

Identifier: GO:0060056
Parent terms: is a tissue remodeling; part of mammary gland morphogenesis
Aspect: biological process
Evidence codes: IEA electronic annotation

Genes annotated directly (1):
- ELF3 (E74 like ETS transcription factor 3): involved in, IEA
